# Ifnlr1

Organism: Mus musculus
Source: miEAA, miRTarBase mature

microRNAs (2):
mmu-miR-362-3p, mmu-miR-329-3p
